# cAMP-dependent protein kinase complex

Organism: Candida albicans SC5314
Source: Gene Ontology annotations
Aspect: cellular component
Evidence codes: IBA biological aspect of ancestor; IDA direct assay; IEA electronic annotation

An enzyme complex, composed of regulatory and catalytic subunits, that catalyzes protein phosphorylation. Inactive forms of the enzyme have two regulatory chains and two catalytic chains; activation by cAMP produces two active catalytic monomers and a regulatory dimer.

Genes annotated directly (3):
- TPK2 (cAMP-dependent protein kinase catalytic subunit): part of, IDA PMID:39998251; IBA
- TPK1 (cAMP-dependent protein kinase catalytic subunit TPK1): part of, IDA PMID:39998251; IBA
- BCY1 (cAMP-dependent protein kinase regulatory subunit): part of, IDA PMID:39998251; IEA; IBA

Identifier: GO:0005952
Synonyms: 3',5' cAMP-dependent protein kinase complex; 3',5'-cAMP-dependent protein kinase complex; adenosine 3',5'-cyclophosphate-dependent protein kinase complex; cyclic AMP-dependent protein kinase complex
Parent terms: is a intracellular protein-containing complex; is a serine/threonine protein kinase complex
